Organism: Caenorhabditis elegans
Source: WormEnrichr library Coexpression Predicted GO Biological Process 2018
Set type: genes predicted for the term from their co-expression with genes already linked to it

Genes (199):
aagr-1, aagr-2, abhd-3.2, abt-4, AC3.5, ace-2, acl-7, acly-1, acox-1.4, acox-1.5, acox-1.6, acs-1, act-5, adt-2, alh-8, alp-1, aman-3, amt-4, apy-1, asb-2, asm-2, asp-1, asp-14, asp-2, asp-3,
asp-4, asp-5, asp-6, B0303.11, B0395.3, bar-1, bas-1, bcat-1, bckd-1B, bli-3, C01B10.3, C04E12.4, C18B2.5, C26B9.5, C31H5.6, C38H2.2, catp-3, catp-7, cept-1, cgt-2, clec-52, cnnm-2, cpna-1, cpr-4, cpr-6,
cpz-2, csq-1, ctl-2, ctsa-1.1, ctsa-1.2, ctsa-2, ctsa-3.1, cyp-33C7, cyp-33C9, cyp-34A8, cyp-34A9, cyp-35A2, daf-22, dhcr-24, dhs-28, dpyd-1, ech-5, ech-7, elo-2, elo-3, elo-6, endu-2, erm-1, F11F1.1, F19C7.2,
F19C7.4, F32H5.1, F35C8.5, F56F10.1, fat-2, fat-4, fat-6, fbl-1, fshr-1, gas-1, gba-1, gba-4, gcp-2.1, glna-1, gly-5, gob-1, gon-1, gon-2, got-1.2, gpd-2, gpd-3, gsnl-1, gta-1, gtl-1, haao-1,
hacl-1, haf-4, haf-9, him-4, hpd-1, hxk-2, hyl-2, inx-16, itr-1, K02F3.2, K07E3.4, K12H4.7, kcc-1, kcc-2, klf-1, kynu-1, ldp-1, lev-11, lfe-2, lgmn-1, lin-18, lipl-5, ltah-1.2, mans-2, mlc-1,
mrp-1, mrp-3, nas-37, ncr-1, nep-2, nhr-80, nhx-2, nhx-8, nkb-3, nrf-5, nspg-6, nuo-5, oatr-1, pah-1, pbo-4, pck-2, pcp-1, pcp-2, pcp-3, pcp-4, pept-1, pept-3, pgp-11, pgp-3, pmt-1,
pmt-2, pod-2, prdh-1, pyk-2, R07E3.1, R08F11.1, R09F10.1, R102.4, rhr-1, sek-4, slc-17.6, slc-36.2, sma-10, smf-3, smp-2, snf-3, spp-5, sptl-1, srdh-1, srp-6, strt-10, sulp-7, T04B8.5, T16G12.1, tdo-2,
tmem-135, tnt-2, tpi-1, trak-1, ttm-2, unc-27, vglu-2, vha-16, vha-20, vha-5, vha-6, W02B12.1, Y105C5A.24, Y16B4A.2, Y32F6A.4, Y32F6A.5, Y32F6B.1, Y38F2AR.12, Y47G6A.5, Y51A2D.13, Y70G10A.3, Y7A5A.1, zipt-13, zipt-2.1

Set: sphingolipid catabolic process (GO:0030149)
